Phenotype: auxotrophy (pantothenic acid)
Species: Saccharomyces cerevisiae S288C
Database: Saccharomyces Genome Database phenotype annotations
Parent terms: is a auxotrophy

Genes whose perturbation gives this phenotype (7):
- SPE4 (spermine synthase): null, classical genetics, media lacking polyamines PMID:11154694
- FMS1 (polyamine oxidase): null, classical genetics, media lacking polyamines PMID:11154694
- SPE2 (adenosylmethionine decarboxylase SPE2): null, classical genetics, media lacking polyamines PMID:11154694
- ECM31 (3-methyl-2-oxobutanoate hydroxymethyltransferase): null, classical genetics PMID:11154694; null, classical genetics, media lacking polyamines PMID:11154694
- SPE3 (spermidine synthase): null, classical genetics, media lacking polyamines PMID:11154694
- SPE1 (ornithine decarboxylase SPE1): null, classical genetics, media lacking polyamines PMID:11154694
- ALD2 (aldehyde dehydrogenase (NAD(+)) ALD2): null, classical genetics PMID:12586697
